Set: Cold agglutinin disease
Species: Homo sapiens
Database: Enrichr library Rare Diseases GeneRIF ARCHS4 Predictions
Set type: genes associated with a disease
Resource: https://www.ncbi.nlm.nih.gov/gene/about-generif

Genes (200):
TGFB1 FMNL1 WAS TLR2 ARAP1 MX2 NADK STK40 MOB3A PRKCD CSF2RB STXBP2 SBNO2 PIK3AP1 MYO1G LITAF IKZF1 APOL6 ARHGAP27 LYN CFP RGS14 DENND1C IL10RA SECTM1
HK3 BCL3 ELF4 BTN3A1 LSP1 NFKB2 SIGLEC5 TAP1 HCK NFAM1 DOCK8 PSD4 NCF1 VASP CYBB CCDC88B VAV1 SIRPB1 ACSL1 FPR1 LGALS9 SYK DPEP2 LILRB1 EFHD2
SH3BP1 MGAT1 VSIR LILRB3 RIPOR2 PARVG TFEB LCP1 MYO9B TNFRSF1B MAN2B1 ARRB2 TLR8 CCR1 MYO1F DOK3 ARHGEF1 RHOG TLR4 SIPA1 WIPF1 RNF149 SMAP2 RASAL3 NOD2
TYK2 NINJ1 EVI2B TYMP PLEKHO2 SP110 ARHGAP45 RASSF5 NLRC5 MPEG1 PTPRC RNF19B GNAI2 TMEM127 TEP1 NCKAP1L IL6R ARHGAP9 STX11 APBB1IP SPI1 HLA-E SIRPB2 ADGRE2 ICAM3
NCF4 ADCY7 SIGLEC14 LILRB2 ARHGAP4 ADAM8 JAML PARP10 SASH3 TRIM22 CASP4 HCLS1 IL17RA AP5B1 HLA-B TRIM25 UNC93B1 CTSS CYBA LILRA5 ADA2 STAT5B RIN3 TCIRG1 ZDHHC18
SUN2 IRF1 FGD3 ITGAX LRRC25 TNFAIP2 ARHGAP30 CD37 PPP1R18 ADGRE5 STAT6 PIK3CD FERMT3 HLA-C IL4R DOCK2 HLA-A PLCB2 CD53 GBP2 NBEAL2 PILRA RASGRP2 LAPTM5 JAK3
SELPLG CORO1A RELB TNIP1 LILRA6 PTK2B SIGLEC9 EHBP1L1 RAC2 P2RY13 PPM1M GMIP ABTB1 CDC42SE1 CD4 AKNA GPSM3 PIK3R5 THEMIS2 RPS6KA1 PTPN6 PTAFR LCP2 FGR CYTH1
CSK PSTPIP1 FPR2 ARHGAP25 IRF9 KLF13 ATG16L2 NCF1C C5AR1 ITGAM NCF2 NCF1B APOBR SLC15A3 GRK2 ALOX5 SHKBP1 CYTH4 OSCAR TNFRSF14 TBXAS1 TAGAP AQP9 SLC43A2 AOAH
